Keratinization
Homo sapiens, Harmonizome dataset Reactome Pathways 2024

The process in which the cytoplasm of the outermost cells of the vertebrate epidermis is replaced by keratin. Keratinization occurs in the stratum corneum, feathers, hair, claws, nails, hooves, and horns. (Gene Ontology, GO_0031424)

Link: https://reactome.org/PathwayBrowser/#/R-HSA-6805567
Set type: pathway
Association: protein-pathway associations from curated pathways
Measurement: association by literature curation

Genes (217):
DSC1, KRTAP21-2, KLK14, KRTAP10-7, DSG1, LCE6A, KRT27, DSC2, KRT35, KRTAP19-6, KLK5, KRT28, KRTAP5-6, KRTAP19-4, KRT24, KRTAP11-1, KRTAP9-1, KRTAP8-1, LCE2D, KRTAP9-2, DSG2, SPINK9, DSG3, KRTAP23-1, KRTAP10-11,
KRT4, SPRR2B, KRTAP9-7, KRTAP10-4, KRT15, KRTAP5-4, CAPN1, KRT34, KRT33A, LIPK, KRTAP4-4, KRTAP10-1, KRTAP22-1, KRTAP6-1, LCE3C, PKP3, KRT13, LCE1F, KRTAP10-10, KRT83, PPL, FURIN, KRTAP25-1, KRTAP10-6, KRTAP10-5,
KRTAP12-4, KRTAP21-1, KRT3, KLK8, LIPM, KRTAP6-2, KRTAP2-1, KRTAP5-1, KRTAP3-2, SPRR2D, SPRR2E, KRT19, KRTAP5-2, DSC3, CAPNS1, IVL, LCE1C, KRT31, CELA2A, SPRR1B, SPRR1A, KLK13, KRTAP20-1, KRT25, SPRR2A,
KRTAP21-3, LIPJ, PKP2, KRT23, KRT81, LCE3A, KRT80, KRTAP5-5, KRTAP13-1, KRTAP29-1, LCE4A, KRTAP4-2, KAZN, KRT10, KRTAP1-3, KRT7, KRTAP13-4, PKP1, KRTAP19-3, KRTAP19-5, SPRR2G, KRTAP10-3, KRTAP10-2, KRTAP4-9, KRTAP10-9,
KRTAP24-1, KRT18, KRTAP27-1, CDSN, KRTAP9-8, PI3, LCE3B, KRTAP9-3, KRT86, KRTAP19-2, PKP4, KRTAP19-8, KRT2, KRTAP19-1, KRT74, KRTAP12-1, LIPN, DSG4, KRTAP26-1, KRT36, LCE1B, LCE2A, KRT84, KRTAP4-8, LCE3D,
PRSS8, KRT82, DSP, KRT77, KRTAP4-7, KRTAP10-12, SPINK6, KRTAP20-2, KRTAP5-7, KRTAP4-11, KRT75, KRTAP5-3, LCE5A, SPRR2F, KRT6B, KRT14, KRT72, KRT38, KRTAP12-3, LCE1E, KRT6A, KRTAP17-1, LORICRIN, KRT16, KRTAP5-10,
CASP14, KRTAP2-2, KRTAP4-5, KRTAP1-5, KRTAP9-6, KRT1, KRT17, KRT78, KRTAP1-1, EVPL, PCSK6, LCE1D, KRTAP3-1, TCHH, KRT5, KRT85, KRTAP2-3, KRTAP16-1, KRTAP13-2, KRT26, KRT76, LCE2C, TGM1, TGM5, KRTAP9-4,
KRT33B, KRTAP3-3, LCE2B, KRT32, KRTAP10-8, KRTAP15-1, SPRR3, KRT71, JUP, KRTAP4-1, KRTAP13-3, KRTAP4-6, KRT79, KRTAP5-9, LCE3E, KRTAP2-4, SPINK5, KRT37, KRTAP4-3, KRTAP5-8, KRTAP9-9, KRT9, RPTN, ST14, KLK12,
LCE1A, KRTAP5-11, KRT73, KRTAP1-4, KRT8, PERP, CSTA, LELP1, KRT20, KRT40, KRT6C, KRTAP12-2, KRT39, FLG, KRT12, KRTAP19-7, KRTAP6-3
